Organism: Drosophila melanogaster
Source: FlyEnrichr library GO Biological Process GeneRIF Predicted zscore
Set type: genes predicted for the term from their co-expression with genes already linked to it

Genes (108):
2mit, 5-HT1A, 5-HT2B, Ace, Actbeta, Alk, alphaSnap, Amph, anchor, Aplip1, Appl, Atpalpha, bchs, bdl, brp, Cadps, CaMKII, CASK, Cds, cmpy, comt, Cow, cpo, cpx, csw,
Dap160, Ddc, dlg1, dnc, DopEcR, Dscam2, eys, Fbxl4, fred, futsch, fwe, Galphao, Galphaq, Gfrl, Ggamma1, Hs3st-A, inaD, Irk2, lap, Lar, Lgr1, List, Lpin, LpR1, Lrp4,
mGluR, Mhcl, miple1, Mob2, Nep3, Nep4, ninaB, ninaC, ninaE, Nlg2, Nlg3, norpA, Nrx-1, nSyb, nwk, Oamb, Octalpha2R, Pde6, Pdfr, Pdp1, per, pHCl-1, Pka-C1, Plc21C, ps,
Pur-alpha, qvr, Rab3, rdgB, repo, rg, Rh7, rut, Schip1, sdt, sgg, Sh, Shal, shi, Sik2, slgA, Snap25, stmA, Syn, Syt1, Syt4, t, Tace, tau, Ten-a,
ths, Tob, tow, trp, Tusp, unc-104, unc79, wit

Set: proline catabolic process (GO:0006562)
